BLID (Homo sapiens): relations recorded in curated interaction databases

BLID interacts with AURKA (IntAct/BioGRID) [PMID 25640309]; BCL2 (BioGRID) [PMID 20400521]; BCL2L1 (BioGRID) [PMID 20400521]; CASP8 (IntAct/BioGRID) [PMID 25640309]; CDH1 (IntAct) [PMID 25640309]; FGFR4 (IntAct/BioGRID) [PMID 25640309]; FZR1 (BioGRID) [PMID 25640309]; HRAS (IntAct/BioGRID) [PMID 25640309]; PARP1 (IntAct/BioGRID) [PMID 25640309]; PAX2 (IntAct/BioGRID) [PMID 25640309]; RB1CC1 (IntAct/BioGRID) [PMID 25640309]; TGFB1 (IntAct/BioGRID) [PMID 25640309].